TNF
Homo sapiens, Harmonizome dataset Pathway Commons Protein-Protein Interactions

tumor necrosis factor. This gene encodes a multifunctional proinflammatory cytokine that belongs to the tumor necrosis factor (TNF) superfamily. This cytokine is mainly secreted by macrophages. It can bind to, and thus functions through its receptors TNFRSF1A/TNFR1 and TNFRSF1B/TNFBR. This cytokine is involved in the regulation of a wide spectrum of biological processes including cell proliferation, differentiation, apoptosis, lipid metabolism, and coagulation. This cytokine has been implicated in a variety of diseases, including autoimmune diseases, insulin resistance, and cancer. Knockout studies in mice also suggested the neuroprotective function of this cytokine. [provided by RefSeq, Jul 2008] (NCBI Entrez Gene Database, 7124)

Link: http://www.ncbi.nlm.nih.gov/gene/7124
Set type: interacting protein
Association: protein-protein associations from low-throughput or high-throughput protein-protein interaction data
Measurement: association by data aggregation

Genes (100):
LAMP2, TAB1, MMP17, RFFL, MAP2K3, PTPRZ1, SEC16A, BIRC2, MAP4K4, SPARCL1, FYN, TNIP1, HDAC3, TRAF2, ADAM17, CSF1, SMPD3, HSPB2, PRTN3, NFKBIA, TNFAIP3, CRADD, BIRC3, TBK1, EED,
LTBR, NRK, RAB5A, MAP4K5, KHSRP, HSPB1, DCN, BID, CALM1, VCAM1, IFNG, ATP2A2, MAP4K2, TFAP2A, MAP4K3, UBC, RIPK1, RALBP1, RACK1, MAP3K14, HNRNPD, SMPD1, BGN, TNFRSF1A, RPS18,
MAP3K5, PDIK1L, CASP2, FAS, NFKB1, FADD, CHUK, RNF31, MRPS33, IKBKB, YWHAQ, SCG2, TAB2, MAP2K7, IKBKG, TRADD, ELAVL1, TXN, ZFP36, MAP3K7, SHARPIN, CASP8, HNRNPA1, AGO2, RELA,
UBE2N, TNFRSF1B, TNIK, CDC42, RBCK1, NT5DC3, CAV1, ST13, FBXW11, POU2F1, LYN, RNF8, SLU7, NEFL, LTA, ERICH2, BTRC, PPARG, CARS1, LIN54, ADAM9, OPTN, STAT1, CYLD, SPOCK1
